microRNA set: histone modification (GO:0016570)
Species: Rattus norvegicus
Database: miEAA, GO Annotations indirect mature

microRNAs (1):
- rno-miR-25-3p
